Organism: Homo sapiens
Source: GenCC gene-disease validity submissions

Genes (1):
- SRP68 (signal recognition particle 68): limited (autosomal recessive, Ambry Genetics); moderate (autosomal recessive, PanelApp Australia) PMID:32273475

Disease: neutropenia, severe congenital, 10, autosomal recessive
Identifier: MONDO:0957809
